# positive regulation of calcium ion transmembrane transport via high voltage-gated calcium channel (GO:1904879)

Organism: Rattus norvegicus
Source: miEAA, GO Annotations indirect mature

microRNAs (1):
- rno-miR-1-3p
